PMC8987207-DataSheet 1.xls-Fig 1G-Beta-selection UP
Homo sapiens, Enrichr library Rummagene signatures

Study: PMC8987207
Set type: gene sets mined from supplementary tables of open-access papers
Resource: https://rummagene.com/

Labelled up (485):
CENPL, ARHGAP11A, CTAGE9, ANLN, DGKD, TMEM65, FANCA, PRR11, CTAGE6, CD8B, ADD3, CAP2, RGS10, RPA1, RRM1, EGR1, RAD51B, TPX2, WDR76, TRIB2, LRR1, NETO2, CHAF1A, CTAGE15, RPP30,
TUBB2B, BRCA1, PSMD1, KIF20A, BARD1, SMC3, CDC7, H4C4, DHFR, CDC45, CD7, CDCA8, RB1, SUPT16H, NR4A1, CTAGE8, XPO1, ABI2, AKAP12, ATP10A, BMAL1, TXK, PIDD1, S1PR1, CDC6,
EVL, RTKN2, PSAT1, ENDOD1, DDX39A, FGF13, JUP, TMPO, RPL14, CENPA, CCNE1, H4C5, NDRG2, ORC1, PLCL2, HSPD1, SMC6, TACC3, KIF15, H4C9, TTF2, CENPF, SAMHD1, SHCBP1, STIL,
CD69, MCTP1, YAF2, KIF14, GSN, DHRS11, RASGRP1, SKP2, MTBP, MRPL18, GOT1, BCAT1, GLCCI1, CAMK4, UBE2C, FIGNL1, EGR2, SAXO6, IKZF2, MCM3, CD200R1L, H4C16, DEPDC1, CHN2, MCM5,
TRAC, SLAMF1, DHFR2, H2AC8, ZWILCH, SKA1, HSPH1, PSMD14, GZMA, IL21R, CCR8, CCNA2, EPHX1, TIGIT, FANCM, FANCD2, HSP90AA4P, H4C8, CENPH, CDR2, LCP1, ESCO2, SGO2, SMC2, CHML,
E2F2, CHTF18, H4C13, MCM10, RPS25, PHLDA1, ITM2A, ESPL1, ARHGAP20, NDC1, MTHFD2, CENPI, CD4, RBBP8, DIS3, NUDCD2, CCNB2, FBXO5, TRIM59, IL2RB, KPNA2, KIF20B, FOXM1, KIF4A, ODC1,
P2RX7, CCDC34, MKI67, PLK3, IKZF3, RUMY4, RRM2, PSMC6, PVR, CEP55, TRA, PPA1, RUMY3, GINS1, DLGAP5, SPC25, FLNA, ST6GAL1, GPD2, PCYT1A, KIF2C, CCNE2, FANCI, H4C6, ADAMTS6,
FANCB, CENPN, ITGB8, LYAR, BUB1, RAD54L, FBXO48, HMGB2, RAB19, IL4R, QTMAN, CAB39L, NUP133, MAGOH, SLC15A1, NDC80, NR4A2, PIK3CB, ATAD5, NSL1, MASTL, DBF4, CD40LG, ZCWPW1, NCAPG2,
SYT13, CDC25C, TUBB2A, KLHDC2, H2BC5, KNL1, ID3, LRRC42, PCNA, TUBG1, ANXA5, H4C15, CENPP, ATP2B1, ARSI, POLE, CKS1B, EIF4A3, GTF2A2, NT5C, PHF19, UBLCP1, GIMAP4, HAUS6, HMMR,
TDRKH, PRC1, ARAP2, ECT2, H4C3, BTLA, PLA2G4C, PGP, MAPK11, H2AZ1, TMSB10, RUMY1, POLD3, ECM1, BLM, OIP5, IL10RB, RFC4, H4C14, FCRL1, SEPTIN7, EME1, CEP152, KPNA3, ICOS,
SPAG5, TTK, PRR5L, USP1, DNA2, CDC25B, LIN54, MCM4, WDHD1, SMCHD1, RFC1, CDCA5, FAS, DNAJB4, DEPDC1B, CD28, CDC20, TAGAP, NUF2, PRIM1, CLTB, TNK2, NAB2, CNR2, CDC14A,
RACGAP1, NT5E, CHEK1, ITGB2, RAD51C, CKAP5, ZFP36, CDCA3, AURKB, CLSPN, H4C12, HASPIN, DEK, ARHGAP19, DUSP6, MAD2L1, CD81, RAD51, TIPIN, RAPGEF6, NASP, ZAP70, H3C13, STK39, BRIP1,
NRGN, E2F8, TK1, CCNF, HMGB3, MTHFD1L, NCAPH, HELLS, H2AC4, CENPM, MYBL2, KIF4B, AP1S2, ACSL3, TRIP13, KIF18A, E2F1, CD52, LSM3, RAP1A, POLA1, DUT, RUMY2, CYP20A1, ORC6,
NCAPG, CARD11, H2BC13, GPSM2, ALMS1, KLF10, LMO4, MELK, MYBL1, DSN1, H1-1, RORC, FMNL3, ATAD2, CDT1, RFWD3, NFKBIA, MIA2, KIF22, CDKN2C, SH2D1A, AGTPBP1, NFATC3, TSPAN32, RASA2,
SCYL3, SMARCA5, MEF2A, MTFR2, NEK2, STK17B, POLQ, IGFBP4, HEATR5B, PDCD1, STMN1, ETV5, MYO19, NEIL3, UCHL3, ITIH5, HSP90AA1, CENPE, RAN, SMC5, CYCS, RAPH1, CCNB1, LIG1, IL6ST,
CALM1, ERCC6L, ENO3, BUB1B, CDK1, RAD54B, PRDX4, ARHGEF3, DAP3, CD6, H4C2, CTPS1, TROAP, ANKRD44, CTAGE1, POC1A, NUSAP1, SLA, ME2, TPM4, MYO1E, FAM124B, PFKP, KIF11, DSCC1,
H4C11, CTAGE4, MTX2, ASF1B, EIF2S2, PASK, LSM5, DUSP10, HMGN5, LYSMD2, FMR1, ZBTB16, CENPK, H3C14, SEPTIN11, EXO1, H1-5, NUP93, KIF23, SPC24, CD8B2, TNFSF8, UBASH3B, H4C1, IZUMO1R,
CCR4, GIMAP6, ARID5B, INCENP, SLC37A3, CHCHD3, TRIB1, CD226, NFKBID, UCHL5, CD5, NT5DC2, ARL6IP6, LY9, POLE2, TYMS, CD200R1, CIT, KNTC1, CD2, PLK1, XDH, GRAMD1B, SLBP, H3C15,
COLQ, SNX25, KIF5B, BIRC5, SGO1, RAD51AP1, NCAPD2, HAT1, TCF19, CD8A, PLK4, USP33, GTSE1, KRAS, IFI30, GEN1, TNFRSF9, CYTIP, ASPM, POLG, RFC3, FCRL2, MNS1, KIF18B, OXCT1,
DONSON, NR4A3, BCL6, DTL, AURKA, PBK, GINS3, CKAP2L, LMNB1, ERI1
